Organism: Homo sapiens
Source: Enrichr library Rummagene kinases
Set type: gene sets mined from supplementary tables of open-access papers
Resource: https://rummagene.com/

Genes (11):
CAMTA1, ERBB2, GLI1, SLC5A5, PDGFRB, ETV6, PTK2B, TFG, MET, JAZF1, NRAS

Gene list: PMC9087946-12916 2022 2362 MOESM1 ESM.docx-0-AKT3 AKT3
Study: PMC9087946
